Organism: Homo sapiens
Source: Harmonizome dataset COSMIC Cell Line Gene Mutation Profiles
Set type: cell line
Association: gene-cell line associations by mutation of gene in cell line
Measurement: gene mutation by data aggregation

Genes (477):
AANAT, ABCB5, ABCC6, ABCE1, ACOT8, ACSF3, ACSL3, ACSM4, ACSM5, ACTA1, ACTN2, ACTN3, ADAM18, ADAM7, ADAMTS17, ADCY9, ADGRD1, ADGRE2, ADGRE3, ADM2, AEN, AHNAK2, AJUBA, ALAS1, AMBRA1,
ANKRD34A, ANKRD36C, ANKRD49, ANKS3, APOBEC2, APOBEC3D, APOBEC3H, AQP8, ARAP2, ARHGAP11A, ARHGEF40, ASB4, ASTN2, ASXL3, ATG9A, ATG9B, ATN1, ATP11B, ATP13A1, AURKAIP1, BAHCC1, BAZ1A, BCKDHA, BICDL2, BMX,
BNC1, BZW1, C1S, C3, CABS1, CACNA1H, CALCOCO2, CAPN5, CAPS2, CASP8, CCDC102A, CCDC157, CCDC63, CCDC87, CCZ1, CD163, CD163L1, CD300LF, CDH23, CDH9, CDHR2, CDK11B, CEP170B, CFAP184, CFH,
CHFR, CHIA, CHRNB1, CHST4, CILP2, CLCNKA, CLDN18, CNTN6, COMT, COX15, CPNE7, CPS1, CREM, CRISPLD2, CSTF2T, CTH, CTSD, CTTNBP2, CWC22, CYP1A2, CYP46A1, CYP4A11, CYP4B1, DDIT4L, DDR1,
DDX55, DDX60, DENND2A, DGKG, DIAPH3, DIP2A, DIP2C, DLX1, DNAAF2, DNAH10, DNAH14, DNAH8, DNAH9, DNAJC7, DPF1, DPH2, DPM1, DPP6, DRC7, DSEL, DSP, DST, DTX2, DUSP26, E2F1,
EGLN1, EP300, EPB41L4A, EPPK1, ERCC6, ERICH6B, ESYT2, EVC2, EVI2A, EXOC2, FAM107B, FAM234B, FAM78A, FANK1, FARSB, FAT1, FAT4, FBXL9P, FCGR1BP, FGD2, FGD5, FLG, FLNC, FOXA2, FOXK2,
FREM3, FRG1, FRRS1, FRYL, FTCD, FYCO1, FZR1, GAPDHS, GARNL3, GAS2L1, GCK, GFUS, GLB1L3, GLDC, GMIP, GNAZ, GOLGA8H, GPR135, GPR155, GPRC6A, GRID2, GRM4, GSDMB, GSX2, GUSB,
H4C3, HAPLN1, HAVCR2, HCAR3, HCFC2, HECW1, HLA-A, HLA-C, HLA-DQA1, HMGA1, HMOX1, HNRNPA1L2, HOXC11, HPSE2, HRNR, HSPA5, HSPG2, HTR3A, HYDIN, IFT140, IFT54, IGF2R, IGSF22, IKZF3, IL1R1,
IL23R, INSRR, INTS12, INTS2, IREB2, IRS1, ITGA9, ITGAX, ITGB5, ITPKB, KCNK18, KCTD10, KDM4B, KHDRBS1, KIAA1549, KIF24, KIR2DL4, KLC4, KNL1, KRT8P11, KRTAP10-9, KRTAP4-8, KRTAP5-10, KTN1, KYNU,
L3MBTL1, LAMA1, LAMA3, LAMB4, LCP1, LETM2, LRBA, LRGUK, LRP1B, LRP2, LRRC8A, LTN1, LYPLAL1, MAML1, MAN1B1, MAP1B, MAP3K6, MAP4K2, MAPK8IP3, MARCHF2, MARF1, MATN2, MAVS, MC4R, MCM10,
MDGA1, MECR, MEGF11, MEGF6, METAP1, MEX3C, MGAM, MIOX, MIS18BP1, MOB3A, MON2, MSR1, MTCL2, MTHFD1, MTMR9, MTRF1, MUC16, MUC4, MUC6, MUSK, MYBPC3, MYO10, MYO16, MYO1B, MYO5C,
MYOF, MYOG, MYT1, NCAPG, NCOA1, NCR2, NFKBID, NFS1, NIBAN2, NLRP4, NOX5, NPR2, NR0B1, NSMCE2, NTNG2, NUP98, OBSCN, OCLM, OR2AG1, OR4C16, OR4C3, OR5K1, OR6Q1, OTOG, OTUD7B,
P2RX5, PABPC1, PAPPA2, PASD1, PCDH11Y, PCDHAC2, PCDHB18P, PCDHGA7, PDE2A, PDGFRA, PDIA4, PDIA5, PI4K2A, PIK3CD, PKD1L1, PKD1L3, PKP2, PLCB1, PLCZ1, PLEKHA6, PLTP, PLXNC1, POM121L4P, POPDC3, POTEH,
POTEJ, PPARG, PPP1R26, PRDM13, PRDM9, PREX2, PRLR, PRR14L, PSG3, PTK2B, PTPN9, PZP, QRFP, RAB14, RADIL, RAP1B, RASSF1, RBM46, RECQL, RETSAT, RFC3, RFPL1, RNASE6, RNF10, RNF186,
RNF216, RNF6, RNLS, ROGDI, RPAP3, RPRD2, RRBP1, RSPO3, RUBCNL, RUNDC1, SBF1, SBK1, SDR9C7, SEC24B, SENP5, SEPHS1, SERAC1, SERPINB3, SETMAR, SFI1, SFTPC, SGSM2, SH2D5, SKIC8, SLC12A6,
SLC12A7, SLC4A8, SLCO1C1, SLITRK5, SNRNP200, SNTG2, SNX19, SORBS2, SOX18, SP9, SPAG9, SPARCL1, SPATA31A6, SPATA31D1, SPATA31D4, SPIDR, SPPL2C, ST6GAL1, ST8SIA3, STRN, SUSD2, SYNE1, TACO1, TAS1R3, TAX1BP3,
TBC1D24, TBC1D30, TBX4, TCTN3, TDRD3, TEX15, TGM1, TGM6, THBS1, THBS4, THEM5, THOC6, THSD7B, TIAM2, TLL1, TLN1, TMEFF2, TMEM131L, TMEM198, TMEM51, TMPRSS5, TNFRSF13B, TNFSF13B, TONSL, TOR1AIP2,
TP53, TRA2B, TRIM50, TRIO, TRIP11, TRPM5, TSC22D1, TSC22D4, TTC6, TTK, TUBA3C, TUBGCP6, TUT7, TYW1, UBA2, UGT2A1, ULK2, UNC79, USP24, USP44, USP53, USP8, VIM, VWA8, VWF,
WASH4P, WDR3, WDR59, WIPF3, WNK4, WNT7B, WSB1, WWC3, XDH, XKR3, ZBTB40, ZBTB7C, ZCCHC14, ZFHX4, ZNF140, ZNF239, ZNF292, ZNF395, ZNF451, ZNF544, ZNF594, ZNF646, ZNF670, ZNF683, ZNF777,
ZNF808, ZNF84

Gene set: HO-1-N-1
